Signature: Kidney_Fraipont05_14genes_DiscriminatingAdenomasFromCarcinomas
Species: Homo sapiens
Database: GeneSigDB
Description: TABLE 2. Identity of the gene clusters discriminating adenomas from carcinomas; Steroidogenesis cluster
Tissue: Kidney
Study organism: Human
Platform: Custom cDNA Array
Source paper: PMID 15613424, Table2b1

Genes (11):
CREM, CYP11B1, CYP21A2, GPC3, HSD3B1, INHA, NME1, PPM1A, RB1, S100B, STAR
